Phenotype: chemical compound accumulation: increased (tryptophan)
Species: Saccharomyces cerevisiae S288C
Database: Saccharomyces Genome Database phenotype annotations
Parent terms: is a chemical compound accumulation: increased

Genes whose perturbation gives this phenotype (47):
- SLX1 (endonuclease): null, systematic mutation set PMID:27693354
- NPR3 (Npr3p): null, systematic mutation set PMID:27693354
- REG1 (protein phosphatase regulator REG1): null, systematic mutation set PMID:27693354
- APL6 (AP-3 complex subunit beta): null, systematic mutation set PMID:27693354
- IPK1 (inositol pentakisphosphate 2-kinase): null, systematic mutation set PMID:27693354
- BNA4 (kynurenine 3-monooxygenase): null, systematic mutation set PMID:27693354
- HUR1 (Hur1p): null, systematic mutation set PMID:27693354
- BNA7 (arylformamidase): null, systematic mutation set PMID:27693354
- RTT103 (Rtt103p): null, systematic mutation set PMID:27693354
- YRR1 (Yrr1p): null, systematic mutation set PMID:27693354
- APS3 (Aps3p): null, systematic mutation set PMID:27693354
- RNR4 (ribonucleotide-diphosphate reductase subunit RNR4): null, systematic mutation set PMID:27693354
- ARO8 (bifunctional 2-aminoadipate transaminase/aromatic-amino-acid:2-oxoglutarate transaminase): null, systematic mutation set PMID:27693354
- SPT8 (SAGA complex subunit SPT8): null, systematic mutation set PMID:27693354
- APL5 (Apl5p): null, systematic mutation set PMID:27693354
- ROT2 (glucan 1,3-alpha-glucosidase ROT2): null, systematic mutation set PMID:27693354
- MDM10 (Mdm10p): null, systematic mutation set PMID:27693354
- YDR290W: null, systematic mutation set PMID:27693354
- MRPL27 (mitochondrial 54S ribosomal protein mL41 MRPL27): null, systematic mutation set PMID:27693354
- SWF1 (palmitoyltransferase SWF1): null, systematic mutation set PMID:27693354
- LYS14 (Lys14p): null, systematic mutation set PMID:27693354
- YCL076W: null, systematic mutation set PMID:27693354
- PRX1 (thioredoxin peroxidase PRX1): null, systematic mutation set PMID:27693354
- SIL1 (Sil1p): null, systematic mutation set PMID:27693354
- SAS3 (histone acetyltransferase): null, systematic mutation set PMID:27693354
- MCH1 (Mch1p): null, systematic mutation set PMID:27693354
- GCN4 (amino acid starvation-responsive transcription factor GCN4): null, systematic mutation set PMID:27693354
- SUM1 (Sum1p): null, systematic mutation set PMID:27693354
- PMR1 (Ca(2+)/Mn(2+)-transporting P-type ATPase PMR1): null, systematic mutation set PMID:27693354
- YGL041C-B (uncharacterized protein): null, systematic mutation set PMID:27693354
- YBR116C: null, systematic mutation set PMID:27693354
- XRN1 (chromatin-binding exonuclease XRN1): null, systematic mutation set PMID:27693354
- BNA2 (dioxygenase BNA2): overexpression, classical genetics, ~47-fold increase in tryptophan, a metabolite of the shikimate and aromatic amino acid biosynthesis  PMID:32493904
- SYF2 (Syf2p): null, systematic mutation set PMID:27693354
- BNA5 (kynureninase): null, systematic mutation set PMID:27693354
- YFL041W-A (uncharacterized protein): null, systematic mutation set PMID:27693354
- MAP1 (methionine aminopeptidase MAP1): null, systematic mutation set PMID:27693354
- MDM32 (Mdm32p): null, systematic mutation set PMID:27693354
- VIP1 (inositol polyphosphate kinase VIP1): null, systematic mutation set PMID:27693354
- LYS20 (homocitrate synthase LYS20): null, systematic mutation set PMID:27693354
- COA6 (Coa6p): null, systematic mutation set PMID:27693354
- PEP7 (phosphatidylinositol-3-phosphate binding protein): null, systematic mutation set PMID:27693354
- YGL007C-A (uncharacterized protein): null, systematic mutation set PMID:27693354
- SDH5 (succinate dehydrogenase assembly factor SDH5): null, systematic mutation set PMID:27693354
- DEG1 (pseudouridine synthase DEG1): null, systematic mutation set PMID:27693354
- RTG2 (Rtg2p): null, systematic mutation set PMID:27693354
- CUE3 (Cue3p): null, systematic mutation set PMID:27693354
